# CCK-81

Organism: Homo sapiens
Source: Harmonizome dataset COSMIC Cell Line Gene CNV Profiles
Set type: cell line
Association: gene-cell line associations by copy number variation of gene across cell lines
Measurement: copy number variation by microarray

cell line derived from large_intestine (Cancer Cell Line Encyclopedia)

Low copy number (55):
- MIR506 (microRNA 506)
- FMR1-AS1 (FMR1 antisense RNA 1)
- MIR508 (microRNA 508)
- MIR507 (microRNA 507)
- MYH8 (myosin heavy chain 8)
- MAGOH2P (mago homolog 2, pseudogene)
- MYH13 (myosin heavy chain 13)
- ADPRM (ADP-ribose/CDP-alcohol diphosphatase, manganese dependent)
- FMR1NB (FMR1 neighbor)
- FMR1 (fragile X messenger ribonucleoprotein 1)
- MYH2 (myosin heavy chain 2)
- MYH3 (myosin heavy chain 3)
- SCO1 (synthesis of cytochrome C oxidase 1)
- MYH4 (myosin heavy chain 4)
- MYH1 (myosin heavy chain 1)
- TMEM238L (transmembrane protein 238 like)
- CXorf51B (chromosome X open reading frame 51B)
- CXorf51A (chromosome X open reading frame 51A)
- MIR509-1 (microRNA 509-1)
- MIR892A (microRNA 892a)
- MIR892B (microRNA 892b)
- MIR514A2 (microRNA 514a-2)
- GLP2R (glucagon like peptide 2 receptor)
- PIRT (phosphoinositide interacting regulator of transient receptor potential channels)
- MIR514A1 (microRNA 514a-1)
- TMEM220 (transmembrane protein 220)
- TMEM220-AS1 (TMEM220 antisense RNA 1)
- SLITRK2 (SLIT and NTRK like family member 2)
- SPANXN1 (SPANX family member N1)
- MIR514B (microRNA 514b)
- MIR890 (microRNA 890)
- DHRS7C (dehydrogenase/reductase 7C)
- MIR510 (microRNA 510)
- MIR888 (microRNA 888)
- MIR891A (microRNA 891a)
- MIR891B (microRNA 891b)
- SPANXN3 (SPANX family member N3)
- GAS7 (growth arrest specific 7)
- SPANXN4 (SPANX family member N4)
- RCVRN (recoverin)
- SLITRK4 (SLIT and NTRK like family member 4)
- MAGEC2 (MAGE family member C2)
- MAGEC1 (MAGE family member C1)
- MAGEC3 (MAGE family member C3)
- SPANXN2 (SPANX family member N2)
- UBE2NL (ubiquitin conjugating enzyme E2 N like (gene/pseudogene))
- SPANXC (SPANX family member C)
- SPANXA2 (SPANX family member A2)
- SPANXA2-OT1 (SPANXA2 overlapping transcript 1)
- USP43 (ubiquitin specific peptidase 43)
- NAALADL2 (N-acetylated alpha-linked acidic dipeptidase like 2)
- SHISA6 (shisa family member 6)
- ZNF18 (zinc finger protein 18)
- DNAH9 (dynein axonemal heavy chain 9)
- MAP2K4 (mitogen-activated protein kinase kinase 4)
